lactate catabolic process
Danio rerio, Gene Ontology annotations

The chemical reactions and pathways resulting in the breakdown of lactate.

Identifier: GO:1903457
Synonyms: lactate breakdown; lactate catabolism; lactate degradation
Parent terms: is a lactate metabolic process; is a monocarboxylic acid catabolic process
Aspect: biological process
Evidence codes: IBA biological aspect of ancestor; IMP mutant phenotype

Genes annotated directly (1):
- ldhd (lactate dehydrogenase D): involved in, IMP PMID:30931947; IBA
